# ZBTB37 (zinc finger and BTB domain containing 37)

Organism: Homo sapiens
Source: ChEA3 tissue library, muscle
Content: genes co-expressed with the factor in samples of this tissue

Co-expressed genes (300):
BAZ2B, AGO3, ZNF264, ATAD2B, LRIG2, SHPRH, BRWD1, MDM4, MGA, KANSL1L, MYO9A, MBD5, CPLANE1, SMAD2, RP11-9J18.1, SCAI, SLC60A2, GPATCH2L, USP34, ICE2, ZFP14, PHC3, DMXL1, ZNF814, TET2,
ANKRD36, NHLRC2, BIRC6, VPS13B, RP11-1023L17.1, ZNF44, ZNF546, CHD9, VPS13C, ZNF280D, LCOR, ZNF431, WDR7, LNPEP, ZNF780B, SSBP2, PIAS2, AP3B2, ALMS1, GAPVD1, RALGAPA1, HOOK3, FBXL20, RICTOR, DOP1A,
N4BP2L2, HYCC2, SPG11, CARF, LRCH3, ZNF529, BMPR1A, ZNF283, BLTP1, ZDHHC21, GDAP2, MKLN1, ZNF8, ZNF445, ANGEL2, ANKRD36B, RP11-454F8.2, ZBTB25, UBN2, ATP6V0A2, ZNF791, ASH1L, ZNF141, PHIP, RP11-124L9.1,
ANKRD36C, TPRXL, ZNF382, ZNF440, MAPKAPK5, ZNF660, ZNF506, FMO5, HELZ, CENPC, RP11-15J10.8, MLANA, ZNF573, NAIP, ATF7IP, FAM135A, NOL9, ZNF426, TIGD1, ERCC6L2, KIAA0825, SLC25A16, USP37, ZNF891, ZNF780A,
BPTF, ARHGEF12, BCLAF3, SCAF11, TYW5, LONP2, ZNF557, INO80D, AFG2A, THADA, ZNF292, LINS1, CEP192, RP11-124L9.2, ZNF587, ZNF808, ARFGEF1, ZNF268, SETD2, AKAP9, ABCC9, NAA25, TOR1AIP2, ZNF782, ZNF250,
ZNF407, ZNF347, ZBTB20, SANBR, ZNF483, PIK3C3, RP11-386I23.1, EPC1, NF1, PRDM5, ICA1L, TNRC6B, ATM, ZNF549, SYNE1, GABPB2, GPALPP1, PEX26, CRYBG3, MRPL42, ZNF776, ZNF234, MED13, ZNF844, SNX29P2,
ZNF233, ZNF562, PLEKHM3, RPS6KA5, ZNF527, ZNF548, CCDC66, XIAP, NR2C2, XPNPEP3, KMT2C, RP11-453N18.1, UBR5, RAPGEF6, MON2, HMBOX1, AC000367.1, TOGARAM1, ARID2, ARIH1, MLH3, ANKLE1, ACOT11, GK5, CROCCP3,
SNX13, ZNF81, ANKAR, ZNF417, CEP350, NBEAL1, ATG2B, ZNF460, MCM9, ZNF543, CEP97, POU2F1, BRAF, ZNF568, ELK4, INPP5B, BRD10, HIPK3, ZNF674, INTS6, RABGAP1L, LRBA, TBCK, RP11-111M22.2, CATSPER2,
CRLF3, ZNF451, ZNF121, PPP6R3, HYKK, CSPG4P12, WDFY3, TRDMT1, ARHGAP5, MTPAP, CCDC144BP, RP11-176H8.1, DENND4C, RAB11FIP1P1, PIKFYVE, TAS2R30, RRP8, APC, SENP6, ERVW-1, BDP1, POU5F2, RP11-484L7.2, ZNF493, ANKRD12,
DPH6, GPLD1, ZNF652, GPR155, PTBP2, ZNF429, MAGI2, ZNF383, LRRC57, TUT4, UBR1, VPS13A, RTTN, PLEKHA1, ZNF644, CD160, HEATR5B, DMD, ZFP30, ZNF236, DDX6, TCF23, ZNF430, ELF2, MTR,
TTBK2, ZNF714, EPB41L4A, ZNF793, DICER1, BCAS3, TMC2, ZNF441, KATNAL2, PCCA, ZNF70, PCDHGA8, MDN1, ZNF37A, DLEU1, MPHOSPH9, MPV17L, TMEM106B, SCAF8, VPS54, TTC34, FRYL, GOLGA2P5, ATRX, MAP3K2,
LRP6, LCORL, ZNF606, RP11-551L14.4, ZNF638, TMEM236, ZNF621, ZNF594, NPAT, TULP4, HERC2P9, ZBED6, CFLAR, C5AR2, ZNF225, NCOA2, NOPCHAP1, ZNF26, MYCBP2, RBM12B, SLC35E3, TRPM7, KANSL1, GARNL3, ZNF713
